Pan-Chung-Bellen syndrome
Saccharomyces cerevisiae S288C, Alliance of Genome Resources disease annotations

A syndromic intellectual disability characterized by developmental delay, impaired intellectual development, dysmorphic features, and congenital anomalies in cardiovascular, skeletal, gastrointestinal, renal, and urogenital systems that has material basis in heterozygous mutation in the FRY-like transcription coactivator gene on chromosome 4p11.

Identifier: DOID:0061146
Synonyms: FRYL RELATED DISORDER; PCBS
Parent terms: is a autosomal dominant disease; is a syndromic intellectual disability; is a Multiple Abnormalities
Evidence codes: IEA electronic annotation

Associated genes (1):
- TAO3 (Tao3p): implicated via orthology, IEA based on FRYL (Hsa)
